autosomal dominant distal hereditary motor neuronopathy 13
Rattus norvegicus, Alliance of Genome Resources disease annotations

An autosomal dominant distal hereditary motor neuronopathy that is characterized by distal muscle weakness and atrophy affecting both the upper and lower limbs, resulting in difficulty walking and poor fine hand motor skills and that has material basis in heterozygous mutation in the BSCL2 gene on chromosome 11q12.

Identifier: DOID:0081401
Synonyms: DHMN5C; DHMN VC; distal hereditary motor neuronopathy, Harding type VC; Distal Hereditary Motor Neuronopathy Type 5C; distal hereditary motor neuronopathy type VC; distal hereditary motor neuropathy, Harding type VC
Parent terms: is a autosomal dominant distal hereditary motor neuronopathy
Evidence codes: IEA electronic annotation

Associated genes (1):
- Bscl2 (BSCL2 lipid droplet biogenesis associated, seipin): implicated via orthology, IEA based on BSCL2 (Hsa)
